# succinate-semialdehyde dehydrogenase (NAD+) activity

Organism: Arabidopsis thaliana
Source: Gene Ontology annotations
Aspect: molecular function
Evidence codes: IBA biological aspect of ancestor; IDA direct assay; IEA electronic annotation; ISA sequence alignment; ISS sequence or structural similarity

Catalysis of the reaction: succinate semialdehyde + NAD+ + H2O = succinate + NADH + H+.

Genes annotated directly (1):
- ALDH5F1 (aldehyde dehydrogenase 5F1): enables, IDA PMID:10517851; IEA; IBA; ISA PMID:10517851; 1 more

Identifier: GO:0004777
Parent terms: is a aldehyde dehydrogenase (NAD+) activity; is a succinate-semialdehyde dehydrogenase [NAD(P)+] activity
